Compound: EMODIN
Species: Homo sapiens
Database: DGIdb

Targets (26):
- CXCL8 (C-X-C motif chemokine ligand 8): DTC
- RORC (RAR related orphan receptor C): DTC
- AHR (aryl hydrocarbon receptor): DTC
- BRCA1 (BRCA1 DNA repair associated): NCI
- KDM4A (lysine demethylase 4A): DTC
- PIK3CG (phosphatidylinositol-4,5-bisphosphate 3-kinase catalytic subunit gamma): NCI
- TGFB1 (transforming growth factor beta 1): NCI
- PIK3CA (phosphatidylinositol-4,5-bisphosphate 3-kinase catalytic subunit alpha): DTC
- FEN1 (flap structure-specific endonuclease 1): DTC
- CYP2C9 (cytochrome P450 family 2 subfamily C member 9): DTC
- CYP3A4 (cytochrome P450 family 3 subfamily A member 4): DTC
- EHMT2 (euchromatic histone lysine methyltransferase 2): DTC
- APEX1 (apurinic/apyrimidinic endodeoxyribonuclease 1): DTC
- NFE2L2 (NFE2 like bZIP transcription factor 2): DTC
- CYP2C19 (cytochrome P450 family 2 subfamily C member 19): DTC
- THPO (thrombopoietin): DTC
- ERBB2 (erb-b2 receptor tyrosine kinase 2): NCI
- PTP4A3 (protein tyrosine phosphatase 4A3): DTC
- MAPT (microtubule associated protein tau): DTC
- MPHOSPH8 (M-phase phosphoprotein 8): DTC
- CBX1 (chromobox 1): DTC
- AR (androgen receptor): DTC
- CYP2D6 (cytochrome P450 family 2 subfamily D member 6 (gene/pseudogene)): DTC
- POLB (DNA polymerase beta): DTC
- ALDH1A1 (aldehyde dehydrogenase 1 family member A1): DTC
- TP53 (tumor protein p53): DTC
